# enhanced behavioral response to methamphetamine

Organism: Mus musculus
Source: Mouse Genome Informatics, Mammalian Phenotype annotations of single-gene genotypes

increased sensitivity to methamphetamine resulting in a behavioral response, such as induced hyperactivity or stereotypic behavior, or decreased dosage threshold for the appearance of the behavioral response

Genes whose perturbation gives this phenotype (2):
- Drd5 (dopamine receptor D5): Drd5<tm1Shay>/Drd5<tm1Shay> PMID:24155877
- Miat (myocardial infarction associated transcript (non-protein coding)): Miat<tm1Shna>/Miat<tm1Shna> PMID:27251103

Identifier: MP:0031303
Synonyms: enhanced behavioural response to methamphetamine
Parent terms: is a abnormal behavioral response to methamphetamine
